DG(20:2n6/0:0/20:4n3)
Homo sapiens, Harmonizome dataset HMDB Metabolites of Enzymes

Link: http://www.hmdb.ca/metabolites/HMDB56317
Set type: metabolite
Association: protein-metabolite associations by manual literature curation
Measurement: association by literature curation

Genes (108):
DGKG, LIPF, PLCG1, PLCB1, RASGRP4, MYO9B, PRKD3, ARAF, DGKA, SLC27A1, STAC3, ROCK2, CDC42BPB, GMIP, CDC42BPG, DGKE, CEL, PCYT1A, CDS1, DAGLA, PRKCB, ARHGEF2, TNS2, DGAT2L6, PRKCD,
RASSF1, TRPC6, PLPP1, PRKCA, PNPLA3, RAPGEF2, DGKB, PNPLA2, TRPC3, RASGRP2, PRKCH, LIPE, SGMS2, PRKCG, PLCD1, PNLIP, PNPLA4, DEF8, DGKI, PLEKHM1, PLEKHM3, AKAP13, TRPC7, AWAT2, AGK,
KSR1, PLCD4, ARHGAP29, PLPP2, CIT, PGS1, CDIPT, LIPC, PLCH1, UNC13B, PLCB4, PNLIPRP3, PLCB3, VAV3, DGKH, PLCE1, UNC13C, LPL, PNLIPRP2, DGKD, PLCZ1, MOGAT3, PLCB2, DGAT1, PRKD1,
VAV2, PRKD2, ROCK1, RASGRP1, CDS2, CHPT1, PLCG2, DAGLB, RAF1, DGKK, PRKCI, PRKCE, PLPP3, PRKCZ, PLCD3, DGKQ, SGMS1, PNLIPRP1, MOGAT2, PLCH2, BRAF, ARHGEF28, UNC13A, PRKCQ, CDC42BPA,
LIPG, PITPNM1, GAL3ST1, MOGAT1, KSR2, ARHGAP45, DGAT2, AWAT1
